# meiotic recombination checkpoint signaling

Organism: Drosophila melanogaster
Source: Gene Ontology annotations
Aspect: biological process
Evidence codes: IBA biological aspect of ancestor; IGI genetic interaction; IMP mutant phenotype

A signaling process that contributes to a meiotic recombination checkpoint, that acts during late prophase I (pachytene) and prevents segregation of homologous chromosomes until recombination is completed, ensuring proper distribution of the genetic material to the gametes.

Genes annotated directly (3):
- Brca2 (BRCA2, DNA repair associated): involved in, IGI with okr PMID:18266476; IGI with spn-A PMID:18266476; IGI with spn-D PMID:18266476; IMP PMID:18266476; 1 more
- Hus1-like (Hus1-like): involved in, IMP PMID:19501158
- pch2 (pachytene checkpoint 2): involved in, IMP PMID:18957704; IBA

Identifier: GO:0051598
Synonyms: meiotic recombination checkpoint; pachytene checkpoint; signal transduction involved in meiotic recombination checkpoint
Parent terms: is a meiotic cell cycle checkpoint signaling; is a negative regulation of meiotic nuclear division
